Organism: Homo sapiens
Source: Enrichr library PFOCR Pathways 2023
Set type: genes read from a pathway figure of a published paper
Resource: https://pfocr.wikipathways.org/

Genes (10):
- PCCA (propionyl-CoA carboxylase subunit alpha)
- DLD (dihydrolipoamide dehydrogenase)
- BCKDHA (branched chain keto acid dehydrogenase E1 subunit alpha)
- ASL (argininosuccinate lyase)
- IVD (isovaleryl-CoA dehydrogenase)
- OTC (ornithine transcarbamylase)
- DBT (dihydrolipoamide branched chain transacylase E2)
- ACADM (acyl-CoA dehydrogenase medium chain)
- MMUT (methylmalonyl-CoA mutase)
- MANF (mesencephalic astrocyte derived neurotrophic factor)

Gene set: PMC3578923 F8
Study: PMC3578923
